# epidermolysis bullosa dystrophica

Organism: Homo sapiens
Source: Alliance of Genome Resources disease annotations
Evidence codes: IAGP association of genotype and phenotype; IEP expression pattern

An epidermolysis bullosa that is characterized by formation of recurrent blisters secondary to minor trauma in the skin and mucosa, especially in the hands, feet, knees, and elbows, and has material basis in mutation in COL7A1 gene, which encodes a protein that assists assembly of type VII collagen.

Associated genes (3):
- COL7A1 (collagen type VII alpha 1 chain): implicated, IAGP PMID:8275094; IAGP
- IGFBP3 (insulin like growth factor binding protein 3): marker, IEP PMID:15140235
- MMP1 (matrix metallopeptidase 1): implicated, IAGP PMID:18030675

Further genes annotated to more specific terms (1):
GRIP1

Identifier: DOID:4959
Synonyms: dystrophic epidermolysis bullosa; dystrophic epidermolysis bullosas; EBR1; RDEB
Parent terms: is a epidermolysis bullosa; is a collagen disease
Child terms with annotated genes: recessive dystrophic epidermolysis bullosa (2); autosomal dominant dystrophic epidermolysis bullosa (1); pretibial dystrophic epidermolysis bullosa (1); transient bullous dermolysis of the newborn (1)
